# negative regulation of SMAD protein signal transduction

Organism: Canis lupus familiaris
Source: Gene Ontology annotations
Aspect: biological process
Evidence codes: IBA biological aspect of ancestor; IEA electronic annotation

Any process that decreases the rate, frequency or extent of the SMAD protein signaling pathway.

Genes annotated directly (1):
- FAM89B (family with sequence similarity 89 member B): involved in, IBA; IEA

Genes annotated directly: involved in, IEA (14):
CILP UCMA CRKL EMILIN1 PIN1 SKI SMAD7 GREM1 GDF15 SMAD6 DKK1 TGFBR3 NOG LOC612523

Identifier: GO:0060392
Parent terms: is a regulation of SMAD protein signal transduction; is a negative regulation of transmembrane receptor protein serine/threonine kinase signaling pathway; is a negative regulation of intracellular signal transduction
Regulates: negatively regulates SMAD protein signal transduction
